dendrite self-avoidance
Gallus gallus, Gene Ontology annotations

The process in which dendrites recognize and avoid contact with sister dendrites from the same cell.

Identifier: GO:0070593
Synonyms: dendrite repulsion
Parent terms: is a neuron recognition
Aspect: biological process
Evidence codes: IBA biological aspect of ancestor; IEA electronic annotation

Genes annotated directly (1):
- DSCAM (DS cell adhesion molecule): involved in, IEA

Genes annotated directly: involved in, IBA (9):
BSG, CNTN4, CNTN6, L1CAM, NEXN, NFASC, NPTN, PRTG, ROBO4
